positive regulation of Ras protein signal transduction
Aspergillus nidulans FGSC A4, Gene Ontology annotations

Any process that activates or increases the frequency, rate or extent of Ras protein signal transduction.

Identifier: GO:0046579
Synonyms: up regulation of Ras protein signal transduction; up-regulation of Ras protein signal transduction; upregulation of Ras protein signal transduction
Parent terms: is a regulation of Ras protein signal transduction; is a positive regulation of small GTPase mediated signal transduction
Regulates: positively regulates Ras protein signal transduction
Aspect: biological process
Evidence codes: IEA electronic annotation

Genes annotated directly (1):
- capA (adenylate cyclase-binding protein): involved in, IEA
